# vesicle organization (GO:0016050)

Organism: Drosophila melanogaster
Source: FlyEnrichr library GO Biological Process GeneRIF Predicted zscore
Set type: genes predicted for the term from their co-expression with genes already linked to it

Genes (87):
shep, Pak, fru, nSyb, CASK, Rop, Deaf1, Lar, mei-P26, bchs, C3G, Ace, Sema1a, mGluR, SCAR, Hs3st-A, unc-104, 2mit, 5-HT2B, Rab3, Apc, vig, Lis-1, Zyx, Nlg3,
nwk, Dap160, Shal, Mlf, Hr51, Mkk4, Nep3, Syn, Schip1, Csp, Klp64D, wdb, Nrx-1, 14-3-3zeta, eIF4EHP, Mkp3, spi, robo1, Syt1, alphaSnap, Appl, cpx, ctp, sbr, RabX4,
chinmo, sNPF, Cow, shi, Lrp4, Patronin, cmpy, bves, spg, jeb, Gfrl, Hipk, pigs, Pur-alpha, Vha100-1, sw, Syt4, miple1, Aplip1, unc-13, Galphao, beat-Ia, babo, Nlg2, flw,
CaMKII, Pka-C1, Snap25, Actbeta, Dark, hook, aPKC, Graf, Alk, Rbfox1, Synj, msl-2
